GO term: cuticle development
Species: Arabidopsis thaliana
Database: Gene Ontology annotations
Description: The chemical reactions and pathways resulting in the formation of a cuticle, the outer layer of some animals and plants, which acts to prevent water loss.
Identifier: GO:0042335
Synonyms: cuticle anabolism; cuticle biosynthesis; cuticle biosynthetic process; cuticle formation; cuticle synthesis
Parent terms: is a anatomical structure development; part of multicellular organism development
Child terms with annotated genes: cuticle pattern formation (2)
Aspect: biological process
Evidence codes: IMP mutant phenotype

Genes annotated directly (8):
- BDG1 (alpha/beta-Hydrolases superfamily protein): involved in, IMP PMID:16415209; IMP PMID:17257167; IMP PMID:18952782; IMP PMID:26990896
- ABCG11 (white-brown complex-like protein): involved in, IMP PMID:20035035
- ACP4 (acyl carrier protein 4): involved in, IMP PMID:19218086
- LTPG1 (glycosylphosphatidylinositol-anchored lipid protein transfer 1): involved in, IMP PMID:19366900; IMP PMID:22891199
- AT2G33510 (ATP-dependent RNA helicase): acts upstream of or within negative effect, IMP PMID:21954461
- CER9 (RING/U-box superfamily protein): involved in, IMP PMID:22635115
- HDG1 (homeodomain GLABROUS 1): acts upstream of or within positive effect, IMP PMID:21954461
- LTPG2 (Bifunctional inhibitor/lipid-transfer protein/seed storage 2S albumin superfamily protein): involved in, IMP PMID:22891199

Shown not to apply (1):
- GPAT9 (glycerol-3-phosphate acyltransferase 9): involved in, IMP PMID:27325892

Further genes annotated to more specific terms (2):
MYB106, MYB16
